# ZNF432 human tf ARCHS4 coexpression

Organism: Homo sapiens
Source: Enrichr library ARCHS4 TFs Coexp
Set type: genes whose expression correlates most with the named gene across public RNA-seq samples
Resource: http://amp.pharm.mssm.edu/archs4

Genes (299):
LINC02210, NPFFR1, AC074141.3, CTD-2554C21.2, ZNF665, SPACA6, AS3MT, ERG, CA5A, TUT4, ZNF714, CCNB3P1, STPG1, FAM204A, FAM221A, CTD-2026D20.3, SSBP2, FABP5P3, ZNF333, SRP14, ZNF791, CDKAL1, OR7E94P, ZNF442, MORN3,
NEXN, ZNF594, ZBTB8B, ZNF761, RP11-77H9.1, RPL12P20, PAAF1, ANKRD26, ZNF713, ZNF558, NPAP1, FRMPD1, PKD1L2, TBCK, ZNF785, ZNF793, RSPRY1, AMD1P4, GTF2IRD2, TPTE2P2, THAP5P1, ZNF675, SPATS2, AL022397.1, CEP112,
ZNF273, BNIP3P37, OR7D2, COX18, ZBTB25, DRAM2, ADGRF1, LETM2, MRPS17P1, C17orf75, IPO5P1, CSPG4P12, AC110926.4, ORC4, CCDC62, TLCD2, PIGF, INTS6, SUZ12P1, ASB3, RO60, ELOCP33, ZNF674, ZNF549, ZNF233,
CYSLTR1, TCEANC2, RP11-484L7.2, SLC6A20, WTIP, LRRC57, CATSPERB, PLEKHD1, RP11-307A17.2, TMEM105, APOL4, ING1, C16orf95, SIM2, ZNF577, TPM3P9, PCDHB13, ZNF568, PCDHA9, PDE4C, NKAP, SLC5A2, SANBR, SH2D6, THSD7B,
BKGD, SLC30A2, NEDD4L, CATSPERG, ZNF440, ZNF320, FEM1C, AC012454.4, GEMIN6, PLA2G4C, ZNF506, AC008565.1, ZNF431, SLC25A16, AP4S1, RP11-226E21.4, KRR1P1, ABCB9, LGI2, TRAF6, FAM171B, RP11-231P20.2, TOGARAM1, RP11-74M13.4, NME6,
CATIP, PIGP, KMT2E, ZNF419, RP11-722G7.1, ZBTB8A, RP11-15G8.1, ZNF566, TVP23C, CRYBB2P1, TMEM239, SFT2D3, CEACAM22P, ZNF43, ZNF562, EID2B, ZNF329, AP006285.1, PRSS27, FZD3, ZDHHC8BP, CEP104, TCTN2, GPR85, CCDC90B,
FADS6, MEIOC, PKD2L2, ZNF875, RGPD1, P2RX5-TAX1BP3, NOTO, MYCBPAP, BBIP1, ZNF8, YWHAQP5, PCDHGA6, GABPB2, MTND4P30, CTB-134H23.3, ZNF677, PRDM7, RP1L1, OLA1P2, ZNF100, ZNF223, NMNAT1, TMEM192, C2orf81, AC073065.3,
TMEM213, LHFPL5, GALNT13, RNFT2, SPINK9, RAD54L2, CFAP97D1, C2orf92, PCBD2, RP11-570L14.1, RP5-1000K24.2, XPNPEP3, MED28, RAD9B, ARL17B, HLCS, ZC3H8, TMEM116, ZNF611, C1orf167, SRGAP3, TMEM68, ZNF667, AC083899.1, TSLIG3C,
ZNF426, RP11-356M20.2, RP11-111M22.2, MGC2752, RP11-229P13.2, TMC7, ZNF347, SERF1A, PCDHA10, ZNF292, RP11-551L14.4, LRTOMT, ASB18, NPHP3, ZNF649, MDM4, ZNF814, HYKK, CRX, ACP4, RND3, N4BP2L2, CTD-2521M24.4, AGO3, UBN2,
ZNF813, IAH1, CTD-2369P2.10, MPLKIP, RUFY2, SLC9A4, SDCCAG8, NUGGC, PGBD4, CNKSR3, TTC3, PRR19, RFTN2, ZNF841, OLA1P3, KIR3DX1, BAZ2B, MCF2L2, ZNF969P, KRABD1, ZNF774, ABHD1, SP4, AC156455.2, ZNF382,
LA16C-431H6.6, DZANK1, ZNF583, ZNF626, IZUMO2, AKAP9, ZNF615, ZNF544, UPF3B, PGBD1, AP1S3, ZNF471, CHRNA7, KIN, ZNF385C, CATSPER2, FBXL20, CCDC122, ZNF708, AC068657.2, TPCN2, SLC36A2, AP006285.2, ZDHHC24, F2RL3,
CFAP92, RP11-286N22.8, CTC-281F24.3, CCDC200, ZNF766, PHAX, ADAMTSL3, ZDHHC15, C4orf36, MARCKS, PPIL3, ATP1A4, ZNF844, LRRC74B, LRMDA, ZNF789, ZNF716, AC016712.1, ACTG1P9, GPR82, DUSP16, DYNC2LI1, HCAR1, RP11-153M7.3
